hrg
Homo sapiens, Harmonizome dataset GeneRIF Biological Term Annotations

Hereregulin b1 is a signaling protein for ErbB2/ErbB4 receptor heterodimers on the cardiac muscle cells. (Experimental Factor Ontology, EFO_0003308)

Set type: biological term
Association: gene-biological term associations from literature-supported statements describing functions of genes
Measurement: association by literature curation

Genes (20):
- PTGS2 (prostaglandin-endoperoxide synthase 2)
- FCGR1A (Fc gamma receptor Ia)
- CDKN1A (cyclin dependent kinase inhibitor 1A)
- DDIT3 (DNA damage inducible transcript 3)
- PGF (placental growth factor)
- ERBB4 (erb-b2 receptor tyrosine kinase 4)
- ERBB2 (erb-b2 receptor tyrosine kinase 2)
- MUC1 (mucin 1, cell surface associated)
- CCND1 (cyclin D1)
- ERBB3 (erb-b2 receptor tyrosine kinase 3)
- HRG (histidine rich glycoprotein)
- NRG1 (neuregulin 1)
- MT-CO2 (mitochondrially encoded cytochrome c oxidase II)
- ITGAV (integrin subunit alpha V)
- PLG (plasminogen)
- AKT1 (AKT serine/threonine kinase 1)
- PA2G4 (proliferation-associated 2G4)
- RAC1 (Rac family small GTPase 1)
- ITGB5 (integrin subunit beta 5)
- F12 (coagulation factor XII)
